Organism: Homo sapiens
Source: Gene Ontology annotations
Aspect: cellular component
Evidence codes: IBA biological aspect of ancestor; IDA direct assay; IEA electronic annotation

Genes annotated directly (10):
- MOSPD2 (motile sperm domain containing 2): is active in, IBA | located in, IDA PMID:29858488
- OSBPL10 (oxysterol binding protein like 10): is active in, IDA PMID:39106189
- OSBPL1A (oxysterol binding protein like 1A): is active in, IDA PMID:19564404
- OSBPL9 (oxysterol binding protein like 9): is active in, IDA PMID:39106189
- PDZD8 (PDZ domain containing 8): is active in, IDA PMID:31636202; IDA PMID:33912962; IEA | located in, IEA
- STARD3 (StAR related lipid transfer domain containing 3): is active in, IDA PMID:24105263; IBA | located in, IDA PMID:24105263; IDA PMID:28377464
- STARD3NL (STARD3 N-terminal like): is active in, IBA | located in, IDA PMID:24105263
- TMCC1 (transmembrane and coiled-coil domain family 1): located in, IDA PMID:30220460
- VAPA (VAMP associated protein A): is active in, IDA PMID:41741634
- ZFYVE27 (zinc finger FYVE-type containing 27): is active in, IDA PMID:25855459

GO term: endoplasmic reticulum-endosome membrane contact site
A contact site between the endoplasmic reticulum membrane and the endosome membrane.
Identifier: GO:0140284
Synonyms: ER-endosome membrane contact site
Parent terms: is a endoplasmic reticulum-endolysosomal membrane contact site
